Organism: Pseudomonas aeruginosa PAO1
Source: Gene Ontology annotations
Aspect: molecular function
Evidence codes: IBA biological aspect of ancestor

Genes annotated directly (2):
- PA4719 (transporter): enables, IBA
- PA1519 (transporter): enables, IBA

GO term: adenine transmembrane transporter activity
Enables the transfer of adenine, 6-aminopurine, from one side of a membrane to the other.
Identifier: GO:0015207
Parent terms: is a purine nucleobase transmembrane transporter activity
